spermatogenic failure 53
Mus musculus, Alliance of Genome Resources disease annotations

A spermatogenic failure characterized by infertility resulting from absence of oocyte activation and ultrastructural abnormalities of the sperm head that has material basis in homozygous or compound heterozygous mutation in the ACTL9 gene on chromosome 19p13.2.

Identifier: DOID:0112279
Synonyms: SPGF53
Parent terms: is a autosomal recessive disease; is a spermatogenic failure
Evidence codes: IEA electronic annotation

Associated genes (1):
- Actl9 (actin-like 9): implicated via orthology, IEA based on ACTL9 (Hsa)
